Organism: Homo sapiens
Source: ChEA3, ARCHS4 co-expression library
Content: the 300 genes whose expression follows the factor's most closely across public RNA-seq samples

Co-expressed genes (300):
HLF, PAGE4, XAGE3, GRIN2B, TMOD2, PLCB1, KCNA2, GABRA4, PSD3, RBFOX1, ANK2, DUSP9, LONRF2, SCN2A, MAP2, SV2B, CADM2, BPIFB2, PREPL, MAP1A, FRMPD4, ANO3, NAPB, ST8SIA3, ATP9A,
DNAJC6, RAPGEF5, FMNL2, AK5, KIAA1549L, ATRNL1, MATN3, SYN2, GPR158, ITIH2, RAPGEF4, UNC13A, ISM2, PPP2R2C, HPCAL4, APOB, CREG2, DOCK3, AKAP11, GRM5, RAB3C, MTURN, MBNL3, DLG2, NGEF,
SHC3, FAT3, KIF1B, ADAM22, DLGAP1, SLC12A5, MYO5A, CAMK2A, RIMS1, KIF5A, CALM1, LRP1B, SNAP91, NR5A1, IDS, RAB6B, GRIN2A, SPTAN1, GNAO1, XAGE2, KCNJ9, GUCY1A2, FUT9, ADCY1, BSN,
KALRN, AHSG, FRRS1L, SCN8A, F5, RGS7BP, RASGRF2, EPB41L1, KIF1A, SEMA4G, PHF24, PEX5L, ARNT2, NAP1L2, NDRG4, ARHGAP21, ATP2B3, DCLK1, CNKSR2, PNMA2, SLC4A10, DGKB, GABRA1, KCNA1, SLC1A2,
GAS7, ATP2B2, SULT4A1, MAGEA8, NOTUM, ARHGAP32, GPC3, SERPIND1, ATP8A1, SCN2B, SLC6A17, SPTBN1, TPPP, GABBR1, RIMS3, PCLO, STXBP5L, CPLX2, CLSTN3, RASA1, PHYHIP, DIRAS2, DNM1, PPFIA2, TRIM2,
GABRG2, FAIM2, COL27A1, YWHAG, NCDN, IGF2, ROCK2, ITIH3, ATP2B1, PJA2, CAMK2N1, NMNAT2, SNAP25, SEPTIN3, MICU3, PNMA8B, UNC80, STXBP1, AJAP1, NSG2, NCS1, GRIN1, ARHGEF9, CSRNP3, OLFM1,
AGAP1, STX1B, ARPP21, CLVS2, PACSIN1, MYT1L, SYP, KCNMA1, CNTN1, DLG4, CHL1, PTPRD, MAPT, ATP1A3, SCAMP5, KCNT1, RAP1GAP, HPCA, SV2A, ABAT, CLSTN1, JPH4, CAMK2B, SORT1, PTPN5,
KIF5C, B3GAT1, NRK, ZIM2, SYT1, CHN1, NTRK3, CNTNAP1, ATP1B1, RPH3A, CLCN4, CLASP2, GABBR2, ATP8A2, CALM3, TCAF1, RASGRF1, ADGRL3, ADGRB3, BRSK1, DOK6, KIAA0513, KIF3C, WDFY3, CADM3,
TF, NSF, EHBP1, ERC2, AKAP6, KCTD16, GNAL, ZNF365, GABRA5, SERPINA11, TMEM151B, APC, HSPA12A, CNTNAP4, CACNA1E, BCL2L2, EML2, SRCIN1, PPP3R1, VSNL1, ZNF483, SYT11, SYN1, GABRB2, DHRS2,
NBEA, MAP7D2, CALN1, SPARCL1, SERPINF2, MST1P2, GCM1, NRXN3, CTNND2, RUNDC3A, DNM3, DGKI, AKT3, SCN1A, ELMOD1, FAM131B, PRKCB, GABRG1, TTLL7, SYNE1, GRAMD2A, PPP1R9A, PRKCZ, NRXN2, FAM169A,
CAMSAP2, OPCML, DDN, SEPTIN8, KCNAB1, SECISBP2L, APBA1, KCNQ2, MAPK8IP1, RAB11FIP4, MTSS2, JPH3, PSD, ARPP19, SYNGR1, HS6ST3, KNDC1, SPTBN2, SOWAHA, ANK3, SYNPR, SPTBN4, SLC17A7, PKP4, SHANK2,
LSAMP, APOH, SYNJ1, ADGRB2, SYT16, SH3GL2, SLC24A2, CAMKV, NALCN, CYP11A1, SLC2A13, RTN4, ADAM23, RELN, SCN4B, SYT7, ASGR1, NPTXR, MOBP, PEG10, A2M, PI4KA, TTBK1, HCN1, CA11

Transcription factor: PEG3 (paternally expressed 3)
